proline transmembrane transport
Bos taurus, Gene Ontology annotations

The directed movement of proline, pyrrolidine-2-carboxylic acid, across a membrane by means of some agent such as a transporter or pore.

Identifier: GO:0035524
Synonyms: proline membrane transport
Parent terms: is a amino acid transmembrane transport; is a nitrogen compound transport; is a carboxylic acid transmembrane transport
Child terms with annotated genes: L-proline transmembrane transport (2); proline import across plasma membrane (2)
Aspect: biological process
Evidence codes: IBA biological aspect of ancestor; IEA electronic annotation

Genes annotated directly (3):
- SLC36A1 (solute carrier family 36 member 1): involved in, IEA
- SLC36A2 (solute carrier family 36 member 2): involved in, IBA; IEA
- SLC36A4 (solute carrier family 36 member 4): involved in, IEA

Further genes annotated to more specific terms (2):
- SLC38A2 (solute carrier family 38 member 2)
- SLC6A20 (solute carrier family 6 member 20)
